Organism: Homo sapiens
Source: Enrichr library Rummagene signatures
Set type: gene sets mined from supplementary tables of open-access papers
Resource: https://rummagene.com/

Labelled down (1436):
A2M, A4GALT, AARS1, AASDH, ABCB7, ABCC4, ABCD3, ABCE1, ABCG2, ACACA, ACAD11, ACAD9, ACADM, ACAT1, ACAT2, ACLY, ACO2, ACSL1, ACSS2, ACTC1, ACTL6A, ACTR3B, ACTR6, ADAMTS6, ADAMTSL4,
ADAMTSL5, ADAT2, ADGRE2, ADGRE5, ADGRG3, ADGRL1, ADIPOR2, ADM2, ADRA2C, ADSS1, AFG3L2, AGER, AGL, AGT, AGTPBP1, AHCTF1, AHI1, AHR, AIFM1, AK4, AK4P3, AK6, AKR1B10, AKR1B15, AKT3,
ALDH5A1, ALDH7A1, ALDOC, ALG3, ALKBH7, ALPG, ALPI, ALPK2, ALPP, ALX4, AMER1, AMMECR1, AMN1, ANKHD1, ANKHD1-EIF4EBP3, ANKRD10, ANKRD13B, ANKRD13C, ANKRD2, ANP32A, ANP32CP, ANP32E, ANXA8, ANXA8L1, ANXA9,
AP1G2, AP1M2, APOC1, APOC3, APOO, AQP3, ARAF, ARFGAP3, ARFGEF2, ARG2, ARGLU1, ARHGAP11A, ARHGAP21, ARHGEF16, ARHGEF3, ARID5B, ARL14, ARL15, ARMCX5, ARRB2, ARRDC3, ASAP3, ASB13, ASCC3, ASS1,
ATAD1, ATF1, ATF4, ATF7IP2, ATG4C, ATP1B3, ATP2B1, ATP8B3, ATP9A, ATPSCKMT, ATR, ATRX, AUNIP, B4GALNT4, B9D1, BAG1, BAG2, BAZ1A, BCAT1, BCAT2, BCL3, BCL6, BDH1, BGN, BHLHE40,
BIRC7, BIVM, BLM, BLMH, BLTP3A, BMF, BMP5, BMP6, BMS1, BRIX1, BRWD1, BRWD3, BTAF1, BTBD3, BTG2, BZW2, C1QBP, C1QTNF1, C1QTNF6, C1RL, C4A, C4B, C4B_2, CA2, CA9,
CAAP1, CABIN1, CACNA2D4, CAMKK1, CAMSAP3, CAND1, CANT1, CARMIL1, CARNMT1, CASP14, CASP9, CAV2, CBR4, CBS, CBX5, CCAR1, CCDC117, CCDC125, CCDC169, CCDC169-SOHLH2, CCDC25, CCDC28B, CCDC34, CCDC61, CCDC71,
CCDC77, CCDC91, CCN5, CCNA1, CCNG2, CCNL1, CCR1, CCSAP, CD70, CDA, CDH3, CDKN1C, CDKN2A, CDKN2B, CDPF1, CDS1, CEBPA, CEBPB, CEBPD, CELSR1, CENPV, CEP83, CFAP119, CFAP298, CFAP97,
CFD, CFDP1, CHAMP1, CHCHD10, CHCHD4, CHKA, CHKB, CHRD, CHRNA9, CHST11, CKB, CKMT1A, CKMT1B, CLASP2, CLASRP, CLCN6, CLCNKA, CLCNKB, CLDN7, CLDND2, CLK2, CLMP, CLPB, CLPX, CMTM4,
CMTM8, CNFN, CNOT2, CNOT6L, CNST, COBL, COL1A1, COL7A1, COL9A3, COMMD2, COMMD8, COMT, COMTD1, COQ3, CORO6, COX10, COX7B, CPNE3, CPS1, CPSF2, CPVL, CREG1, CREG2, CRELD2, CRIP1,
CRYBG2, CSAD, CSDC2, CSDE1, CSE1L, CSF1R, CSPG4, CTAGE1, CTAGE15, CTAGE4, CTAGE6, CTAGE8, CTAGE9, CTH, CTR9, CTXN1, CWC27, CXXC5, CYP51A1, CYSTM1, DACT2, DARS2, DAZAP2, DBNDD2, DBP,
DBT, DCAF13, DCP2, DCTN6, DCUN1D1, DCUN1D5, DDI2, DDIT4, DDN, DDT, DDTL, DDX10, DDX17, DDX21, DDX46, DDX55, DEFB1, DENND4A, DENND5B, DEPDC7, DEPTOR, DHCR24, DHCR7, DHRS11, DHX33,
DHX36, DICER1, DIMT1, DIO2, DIS3, DLAT, DLD, DLG1, DLG3, DMAC2L, DMKN, DNAJC13, DNAJC19, DNAJC2, DNAJC21, DNHD1, DNM1L, DNMT3B, DNMT3L, DNPH1, DOT1L, DPAGT1, DPPA2, DPYD, DSEL,
DSP, DTWD2, DTX4, DUSP16, DUSP2, DUSP9, DYNC1LI1, DYNC2H1, DYNC2I1, DZIP1, EBP, EBPL, ECH1, ECHDC1, ECI2, ECSIT, EDIL3, EEF1E1, EFR3B, EGFL8, EGFLAM, EGLN3, EIF1AX, EIF1AY, EIF2A,
EIF2S2, EIF2S3, EIF2S3B, EIF3L, EIF4A2, EIF4B, EIF4G1, EIF4G3, EIF5B, ELF3, ELOVL5, ELOVL6, ELP2, EML2, ENAH, ENTPD2, EP300, EPB41, EPB41L4A, EPM2AIP1, EPPK1, EPRS1, EPS8L3, ERCC4, ERCC5,
ERG28, ERMP1, ESD, ESF1, ESPN, ESRP2, ETFDH, ETFRF1, ETS2, EVI5, EXOC3L4, EXOC6, EXOSC7, EXOSC8, EYA3, EZH1, FABP3, FADS1, FAIM, FAM117B, FAM120A, FAM156A, FAM156B, FAM162A, FAM169A,
FAM174A, FAM20B, FAM216A, FAM241A, FAM76B, FAM78A, FAM81A, FAM8A1, FAR1, FASN, FASTKD1, FASTKD3, FBLN1, FBN2, FBXL20, FBXL6, FBXO2, FBXO33, FBXO45, FBXO6, FBXW9, FCHO1, FDFT1, FDPS, FECH,
FEM1B, FGFBP1, FGFR3, FGFR4, FKBP4, FKBP5, FLYWCH2, FNBP4, FOLR1, FOXC1, FOXI1, FOXO4, FOXO6, FRA10AC1, FSTL3, FUNDC1, FUOM, FXR1, FXYD4, GABPA, GABRE, GAL, GCAT, GCH1, GCSH,
GDPD1, GDPD3, GEMIN2, GFM1, GFOD1, GGPS1, GHDC, GID8, GJA1, GJB5, GJC2, GK5, GLMN, GLP2R, GMDS, GMPS, GNAQ, GNAZ, GNB4, GNL3, GNPNAT1, GOLIM4, GOLPH3L, GOPC, GPATCH4,
GPBP1, GPCPD1, GPKOW, GPR20, GPT, GRAMD2B, GRB7, GRIN2D, GRK3, GRTP1, GSTM3, GSTT1, GSTT2, GSTT2B, GTF2A1, GTF2H2, GTF2H2C, GTF2H2C_2, GTF3C6, GTSF1, GUCA1B, GUF1, GYS1, H2AC12, HACD2,
HAGHL, HBA1, HBA2, HDAC10, HDAC6, HDHD5, HEATR1, HEATR5A, HECTD1, HENMT1, HERC4, HERPUD1, HES2, HES7, HEY1, HK2, HLTF, HMGCR, HMGCS1, HMGN2, HMGN5, HMOX1, HNF4A, HNRNPA1, HNRNPA1L2,
HNRNPA1L3, HNRNPH1, HNRNPH2, HNRNPH3, HOMER1, HORMAD1, HOXC5, HPS3, HRK, HS2ST1, HS6ST2, HSD11B2, HSD17B7, HSD17B8, HSDL2, HSP90B1, HSP90B2P, HSPA4, HSPA4L, HSPA9, HTATSF1, HYAL1, IARS1, IARS2, IBTK,
ICAM5, ID3, IDE, IDH1, IDH2, IDH3A, IFI30, IFITM1, IFITM3, IFT74, IFT80, IFT81, IGF2BP2, IGSF8, IL17RE, IL1RAP, IL21R, IMPDH2, ING1, INHBB, INHBE, INPP5J, INSIG1, INTS11, INTS13,
INTS8, IPMK, IPO4, IPO5, IRAK4, IREB2, IRX3, ISYNA1, ITSN1, IVNS1ABP, JADE2, JADE3, JAK3, JARID2, JMY, KANTR, KCNK5, KCTD12, KCTD3, KDM1A, KDM1B, KDM5C, KDM6B, KGD4, KIAA1143,
KIF13A, KIF21A, KIF3A, KIF5B, KIZ, KLF5, KLF9, KLHL17, KLHL24, KLHL30, KLHL4, KLHL8, KLK6, KMT5B, KMT5C, KRAS, KREMEN2, KRT13, KRT17, KRT81, KYAT3, L2HGDH, L3MBTL1, LANCL1, LAPTM4B,
LARP1B, LAS1L, LBHD1, LDB3, LDHB, LDLR, LENG8, LGALS12, LGR4, LIG3, LIG4, LLGL2, LMO1, LMTK3, LNP1, LONP1, LONRF1, LPAR5, LPCAT3, LPIN1, LRBA, LRFN4, LRG1, LRP6, LRP8,
LRPPRC, LSS, LTA4H, LTB4R, LTV1, LUC7L3, LUM, LY6D, LY6G5B, LYRM7, LZTFL1, MACROD1, MAFA, MAK16, MAMDC4, MAN2C1, MANF, MAP2K6, MAP3K21, MAP3K6, MAP6D1, MAP7, MAPK1, MAPK15, MAPK8IP1,
MARCKSL1, MARF1, MARVELD2, MB, MBD4, MBTD1, MCAT, MCC, MCCC1, MCCC2, MCF2L, MCRIP2, MDM2, ME1, MED11, MEOX1, MEST, METAP2, METTL4, MFAP5, MFN1, MGAT3, MGST1, MIA2, MIA3,
MICALL2, MID1IP1, MIEF1, MIPEP, MISP, MIX23, MKNK2, MLLT10, MLLT3, MMAB, MMP13, MMRN2, MMUT, MOB3B, MOSPD2, MPP7, MPZL3, MRGPRF, MRM1, MRM3, MROH6, MRPL3, MRPL42, MRPL45, MRPL47,
MRPS15, MRPS25, MRPS27, MRPS28, MRPS9, MRRF, MSH5, MSL1, MSL2, MSMO1, MSRB3, MSS51, MT-ATP6, MT-ATP8, MT-CO1, MT-CO2, MT-ND1, MT-ND2, MT-ND4, MT-ND5, MT-ND6, MTARC1, MTDH, MTERF3, MTFP1,
MTFR1, MTHFR, MTMR2, MTMR9, MTPAP, MTREX, MTRF1, MTUS1, MTX3, MUC1, MUC13, MUC16, MUC5B, MVD, MVK, MYBBP1A, MYBPC2, MYH10, MYLK3, MYO1E, MYSM1, MZF1, MZT1, NAA15, NAA16,
NAA25, NACA, NADK2, NAE1, NAGA, NAP1L1, NARS1, NARS2, NBDY, NBEAL2, NBN, NCBP2AS2, NCOR1, NDC1, NDUFA5, NDUFA9, NDUFAF1, NDUFAF2, NDUFAF3, NDUFB5, NDUFS5, NDUFV2, NECAB3, NEK8, NEMF,
NEU1, NF1, NFATC3, NFE2, NFIA, NFS1, NGLY1, NHERF1, NHS, NIPBL, NIPSNAP1, NKTR, NLGN2, NLN, NOC2L, NOL7, NOTUM, NPM1, NPY4R, NPY4R2, NQO2, NR2C1, NR4A1, NRDC, NREP,
NRXN2, NSA2, NSDHL, NTHL1, NUCKS1, NUDT12, NUDT3, NUDT9, NUFIP2, NUP107, NUP210, NVL, OBI1, ODC1, OFD1, OGDHL, OGT, OLR1, OMA1, OPA1, OPLAH, ORAI3, ORMDL3, OSBP2, OSBPL1A,
OSGIN2, OVGP1, OXCT1, OXSM, OXSR1, P2RX5, PABPC1L, PADI1, PAFAH1B1, PAICS, PAK1IP1, PALMD, PAN2, PAN3, PANK1, PANK3, PAPOLA, PAQR6, PARD6B, PARL, PARVB, PATJ, PAWR, PAX9, PAXBP1,
PC, PCCA, PCCB, PCED1B, PCK2, PCSK1, PCSK9, PDCD4, PDE3B, PDE4D, PDE5A, PDE7A, PDE8A, PDGFRB, PDHA1, PDZK1, PDZK1P1, PEBP1, PER1, PES1, PET117, PFDN6, PGGHG, PGGT1B, PHACTR4,
PHEX, PHF14, PHKA1, PHYHIP, PIAS1, PIBF1, PIERCE2, PIGA, PIGL, PIK3C2A, PIK3C2B, PIK3CB, PIK3R3, PIK3R4, PIM2, PITX1, PJA2, PKP3, PLA2G12A, PLA2G3, PLAAT3, PLCE1, PLD1, PLIN4, PLOD2,
PLPP3, PLTP, PLXNB1, PNISR, PNMT, PNN, PNPLA3, POLG2, POLR1F, POLR2G, POLR3B, POP5, POR, PORCN, PPAN, PPAN-P2RY11, PPAT, PPFIBP2, PPIG, PPM1H, PPM1L, PPP1R15B, PPP1R2, PPP1R2B, PPP1R2P1,
PPP2R2A, PPP2R5A, PPP3CA, PPP3CB, PPWD1, PRAF2, PRDM10, PRDX3, PRELID3B, PREPL, PRICKLE3, PRKAR2A, PRMT3, PRP4K, PRPF39, PRR14L, PRRT1, PRSS56, PRTN3, PRUNE2, PRXL2A, PSAT1, PSMB2, PSME4, PSMG1,
PSMG4, PTBP2, PTBP3, PTCD2, PTEN, PTER, PTGDS, PTGR2, PTMS, PTP4A1, PTPN11, PTPN13, PTPN2, PTPN6, PTPRF, PTPRK, PTPRR, PUM3, PUS7, PYROXD1, QPCTL, QPRT, QSER1, RAB11FIP4, RAB12,
RAB17, RAB20, RAB26, RAB30, RAB3D, RABEP1, RABGGTB, RAD21, RAD50, RALBP1, RANBP1, RANBP2, RANBP9, RASA1, RASA2, RASGEF1A, RAVER2, RB1CC1, RBBP6, RBBP8, RBL2, RBM25, RBM26, RBM39, RBM47,
RBM6, RBMX, RCC2, RCOR1, RCOR2, RDH11, RDX, REEP1, REEP5, REEP6, REST, RFC4, RFXAP, RGS16, RHBDL1, RHOBTB1, RHOBTB3, RHOD, RHOT1, RHOV, RILP, RIMKLB, RIMOC1, RINT1, RIOK1,
RLF, RLIM, RMND5A, RNF125, RNF168, RNF185, RNF223, RNF39, RNPC3, ROGDI, RPA1, RPAIN, RPAP3, RPL14, RPL22, RPL7L1, RPRD1A, RPS6KA1, RPS6KA3, RPUSD4, RRM2B, RRP15, RSKR, RSL1D1, RSL24D1,
RSPH4A, RSRC1, RSRC2, RTN4IP1, RTN4R, RTN4RL1, RUMY1, RUMY2, RUMY3, RUMY4, RUVBL1, S100A4, S100A9, SACK1A, SACK1B, SACM1L, SAMD11, SAMM50, SARS2, SBF2, SBNO1, SCARA5, SCARB1, SCCPDH, SCD,
SCHIP1, SCML2, SCNN1A, SCO1, SDF2L1, SDHAF3, SDHB, SDR39U1, SEC31B, SEH1L, SELENBP1, SELENOO, SELPLG, SEMA3B, SEMA6D, SENP5, SENP6, SERBP1, SERPINB3, SERPINB4, SERPINF1, SERPINF2, SESN1, SETD2, SETD6,
SFI1, SGPP1, SGSM2, SGSM3, SH3BP5, SHLD2, SHOC1, SHPK, SIAH2, SIDT2, SIK1, SLC12A3, SLC16A5, SLC19A2, SLC23A1, SLC25A1, SLC25A17, SLC25A23, SLC25A32, SLC25A33, SLC25A36, SLC25A4, SLC26A6, SLC27A5, SLC29A2,
SLC33A1, SLC33A2, SLC35G1, SLC35H1, SLC38A1, SLC39A10, SLC39A6, SLC41A3, SLC43A2, SLC4A7, SLC6A8, SLC6A9, SLC7A5, SLCO1B1, SLCO1B3, SLCO1B7, SLCO2A1, SLFN11, SLFN13, SLPI, SLTM, SMARCB1, SMARCC1, SMC1A, SMCHD1,
SMIM1, SMIM10L1, SMIM15, SMIM20, SMOC1, SNAI1, SNCG, SNRNP48, SNRPA1, SNRPC, SNRPD3, SNTB2, SNX2, SNX5, SOHLH2, SOS1, SOS2, SOX18, SOX2, SPACA6, SPAG7, SPARC, SPATA24, SPG21, SPINK4,
SPINT1, SPON2, SPTBN2, SPTSSA, SQLE, SREBF1, SREBF2, SREK1, SREK1IP1, SRP19, SRP72, SRPK1, SRSF11, SS18L1, SSB, SSBP3, ST13, ST13P4, ST13P5, ST14, ST6GAL1, STAG1, STARD4, STAT5B, STEAP4,
STOM, STON2, STT3B, SUB1, SUCLA2, SUGT1, SUPT3H, SUSD2, SUZ12, SYT12, TAF12, TAF15, TAF1D, TAF2, TAF8, TAMM41, TARS1, TASOR, TATDN1, TBC1D25, TBC1D31, TBC1D4, TBK1, TBL1XR1, TCAIM,
TCERG1, TCF12, TCIM, TDG, TDRD3, TENM3, TENT5A, TENT5B, TENT5C, TERF1, TFAM, TFAP2A, TFB2M, TFCP2, TFRC, TGFBR3, TGIF2, THNSL1, THOC1, THOC2, THTPA, TIMM17A, TIMM21, TIMM44, TIMM9,
TINCR, TJP3, TLCD1, TLCD2, TLE2, TMA16, TMC5, TMCO6, TMED8, TMEM107, TMEM117, TMEM135, TMEM154, TMEM160, TMEM167A, TMEM190, TMEM216, TMEM256, TMEM53, TMEM69, TMEM81, TMPRSS3, TNF, TNFRSF18, TNFSF10,
TNFSF9, TNIK, TNNC1, TNRC6B, TNS4, TOB1, TOMM20, TOMM22, TOMM34, TOP1MT, TOP2B, TOPBP1, TP53INP2, TPD52L1, TPM2, TPMT, TPP2, TRABD, TRAP1, TRIB1, TRIB3, TRIM24, TRIM29, TRIM59, TRIT1,
TRMT10C, TRMT11, TSEN2, TSHZ2, TSLIG3B, TSPAN13, TSPYL2, TSR1, TTLL12, TUBB4A, TUBGCP3, TUT4, TXLNG, TXNDC17, TYW3, U2SURP, UBA5, UBE2B, UBE2V2, UBE4B, UBL3, UBP1, UBQLN2, UBTD2, UBXN11,
UBXN7, UBXN8, UCP2, UGT1A3, UGT1A4, UGT1A5, UGT1A6, ULK1, ULK4, UNC5B, UPF2, UPF3B, UPK3B, UQCR10, UQCRC2, USO1, USP13, USP14, USP16, USP2, USP24, USP25, USP28, USP4, USP45,
USP47, USP7, USP9X, USPL1, UST, UTP15, UTP20, UXT, VAPA, VARS1, VAV1, VAV3, VEGFA, VGLL4, VIPR1, VPS36, VTN, VWA7, VWA8, WARS2, WASHC5, WBP4, WDR13, WDR19, WDR4,
WDR89, WDR90, WNT10B, WNT11, WNT6, WWP1, XPNPEP3, XPOT, XPR1, XRCC6, XTBD1, YARS1, YBX3, YDJC, YEATS4, YES1, YJEFN3, YTHDC2, YY1, ZBED3, ZBED4, ZBED5, ZBTB35, ZCCHC7, ZDHHC17,
ZFC3H1, ZIC5, ZNF182, ZNF385A, ZNF580, ZNF639, ZNF664, ZNF692, ZNF770, ZRANB2, ZZZ3

Gene list: PMC7052373-Table 2.Xlsx-Down 5-8F-DDP Vs 5-8F-Unnamed 1
Study: PMC7052373
